Organism: Danio rerio
Source: Gene Ontology annotations
Aspect: biological process
Evidence codes: IEA electronic annotation

Genes annotated directly (1):
- ntrk2b (neurotrophic tyrosine kinase, receptor, type 2b): involved in, IEA

GO term: brain-derived neurotrophic factor receptor signaling pathway
The series of molecular signals generated as a consequence of a brain-derived neurotrophic factor receptor binding to one of its physiological ligands.
Identifier: GO:0031547
Synonyms: BDNF receptor signaling pathway; BDNF signalling pathway; brain-derived neurotrophic factor receptor signalling pathway
Parent terms: is a cell surface receptor protein tyrosine kinase signaling pathway
